GO term: regulation of DNA stability
Species: Candida albicans SC5314
Database: Gene Ontology annotations
Description: Any process that modulates the stability of DNA.
Identifier: GO:0097752
Parent terms: is a regulation of biological quality
Aspect: biological process
Evidence codes: IMP mutant phenotype

Genes annotated directly (2):
- RAD51 (recombinase): acts upstream of or within, IMP PMID:37080389
- WSS1: acts upstream of or within, IMP PMID:37080389
